Transcription factor: FOXH1 (forkhead box H1)
Species: Homo sapiens
Database: ChEA3 tissue library, brain
Content: genes co-expressed with the factor in samples of this tissue

Co-expressed genes (300):
NPM1P40, C5orf63, PRRG3, YIPF4, PGM5P2, KCNJ2, LCMT2, PDGFA, KCNJ3, FGF23, NEUROD2, NABP1, ANKRD20A1, MAFF, SOHLH1, RP11-113I24.1, GP1BB, ATAD3C, CNNM2, AHI1, AC006509.7, NEDD4L, MTND1P23, LRRC69, USP8,
MTCO2P12, NME7, PLEKHA3, MAP7D2, ZNF302, GMFB, ANKRD36B, CYP3A5, MTND4P12, KCNJ15, RPS6KA6, SLITRK4, ANKRD26P3, GBP1P1, RAB12, CFAP251, ADAMTSL3, ANKRD20A3P, PPM1N, TNFSF13B, CEP126, BP-2189O9.2, ANKRD20A2P, RNPC3, PEAK1,
RP11-404K5.2, GRAMD4P3, RBM25, CD47, CCPG1, NCALD, CALM2P2, HLA-DQA1, TCEAL2, MAP9, NSRP1P1, ZNF121, MTND6P4, CXCL14, FAM133A, PNISR, DRC11, ANKRD12, SYCP2, SLC25A48, CCNI2, GDPGP1, DYNC2I1, ZRANB2, CTD-2062F14.2,
CPEB1, GCC2, ZNF123P, CCL5, ANKRD20A7P, CELF4, RP11-528A10.1, BUB3, KLLN, ANKRD36C, ANKRD18CP, CCDC88A, APOOL, KAT7, ZNF587P1, MTRNR2L4, NMD3, HNRNPA1P40, ANKRD18A, FAM228B, RP11-38O23.4, RP11-486A14.1, DMAC1P1, SPINK9, ANKRD26,
CEP290, ITSN2, ANKRD30BP1, RP5-875O13.6, LYZL6, TCEAL5, RPSAP48, MT3, MT-ND6, TCEAL6, IRF2BPL, COX7A1, LUC7L3, VN1R90P, RESP18, CCK, WI2-2118C23.2, PCBP2P3, KCNJ6, SP100, MTCO2P22, SLC6A3, BAP1, SNRPGP14, RIMS2,
ABC13-47488600E17.1, MAN1A2, RPL31P56, RP11-195B21.3, RP11-402P6.12, SLITRK5, ANKRD36, PGBD4P2, MAB21L3, OR51B3P, SULT1B1, SHOX, TCEAL3, HAGHL, MAP2K6, LENG9, CAMTA1, SPG7, GOLGA2P2Y, SCYL3, MORC1, PCDHA1, RP11-631M6.2, SLC18A2, SENP7,
KIAA1328, KRT17P1, GPM6A, CCDC144BP, RP11-296O14.2, ANKRD20A5P, PAGE2B, DPP6, SINHCAFP3, RP11-758N13.3, FRA10AC1, CORO6, FOXP1, CCDC144A, ZBTB20, HEPACAM, UBXN6, NEMF, PPM1K, SPP2, ZNG1C, BEX2, HSBP1, CCDC144CP, MSR1,
TH, LYLDT1, DPPA4, TMEM255A, BEX5, CHRNE, KIF21A, LLNLR-304A6.2, SV2C, Z97634.3, FADS3, ALDH1A1, CHST12, UNC93B2, CACNA1A, BTBD8, ZC3H6, RETREG1, ZNF26, EML6, BTN3A2, WIPF2, TTC39B, RP11-331G2.6, RP4-673D20.6,
SLC30A3, STK3, PCNX2, RP11-350G24.2, CWF19L2, KIF3A, MEIKIN, ANKRD20A8P, NOX1, TBC1D8B, TEX29, DNMT3A, FAAP20, RP11-536C10.3, SDCCAG8, CLDN11, ZNF688, SRSF11, B4GALT1, RP11-546M4.1, RP3-399J4.2, PPIG, MAST4, CYP46A1, UQCRB,
NUPR1, TAOK3, MTND3P19, GOLGA8N, ATP6V0B, MYLK3, PRPF38B, CCDC152, MTND6P6, TOX2, PPFIA2, ANKRD29, RET, HTR2A, HSPB6, PIN1P1, PNMA3, TCEAL4, BDP1, MYO6, TLK2P1, EMP2, AP1M1, POT1, HNRNPA1P54,
UPP1, MTND6P19, CHRNA4, SAG, PCDHA13, RP11-1217F2.17, LRRFIP1, EN1, MT-CO2, RP11-566K19.5, EI24, GOLGA6L7, RP11-335E8.1, CHCHD10, RAD50, RS1, ZNHIT1, CMYA5, CACNG8, ERC2, ANKRD20A4P, SHISA9, OSBPL6, NALF1, HIGD1AP11,
S100A8, MPHOSPH8, AL354828.2, CCDC91, HACD4, AC005786.3, BEX1, CDC42SE1, KPNA5, SPPL3, CCDC186, CHST1, KCNG4, ARID3A, LIPH, SLC7A4, INMT, NPM2, KLHL1, RP11-556G22.1, NEFH, ITGA6, ARID4A, PDZD8, SCAND2P
